Organism: Homo sapiens
Source: Human Phenotype Ontology gene annotations

Genes with this phenotype in their diseases (2):
- IKZF2 (IKAROS family zinc finger 2): immunodysregulation with variable immunodeficiency and autoimmunity (OMIM:621233, 1/2)
- RC3H1 (ring finger and CCCH-type domains 1): hemophagocytic lymphohistiocytosis, familial, 6 (OMIM:618998, 1/1)

Phenotype: Increased naive B cell proportion
The proportion of naive B cellsin the blood circulation is above the upper limit of normal with respect to the reference range for a given sex and age-group.
Identifier: HP:0030371
Synonyms: Increased proportion of naive B cells
Parent terms: is a Abnormal naive B cell proportion
